Organism: Homo sapiens
Source: Harmonizome dataset TISSUES Curated Tissue Protein Expression Evidence Scores
Set type: tissue
Association: protein-tissue associations by integrating evidence from manual literature curation
Measurement: association by literature curation

Genes (46):
ABI1, ACE, ADD2, AKAP12, ANGPT2, ANXA2, ARL1, ARL4A, BMAL2, CCN2, CFLAR, CHST1, CHST2, DGKE, ECE1, EMCN, ESM1, FADD, FIBP, FN1, HERPUD1, JAG1, KCNIP2, MYLK, NDOR1,
NDRG1, NDST1, P4HA3, PDE4D, PLTP, POLI, RIPK1, RORA, S1PR1, SCARF1, SELE, SKIL, SMAD7, STYX, TNFAIP2, TNFRSF25, TXNDC17, VCAM1, VWF, ZNF71, ZRANB1

Gene list: umbilical vein endothelial cell
